CHLA90
Homo sapiens, Harmonizome dataset DepMap CRISPR Gene Dependency

Neuroblastoma cell line (Cancer Dependency Map)

Link: https://depmap.org/portal/cell_line/ACH-001481
Set type: cell line
Association: gene-cell line associations by sensitivity of cell line to gene knockdown
Measurement: relative cell proliferation

Genes (756):
TEAD2 HAND1 EPB41L4A TLE6 ASB4 KLHL35 ZIC1 ARSL IL2RB HAND2 GSPT2 SPEM2 DUSP18 KRTAP8-1 ZNF587B OR1L1 NDST2 APPBP2 TERF2IP JAKMIP1 SMARCAL1 EVC EDA TNNC2 KAT2B
PHOSPHO1 PJVK TBC1D22B TMEM109 C14orf180 MAP6 GUCY2C RTL8A THBD CRISPLD1 SLC31A2 DOCK11 SLC66A1 B3GALT6 ZFHX4 AFP GDF15 FAM13C RPL10L PKP1 TKTL2 PBX4 TGFBI HLA-DPA1 ROR1
PRDM6 ZNF764 PLIN5 LRRC26 B3GALNT2 KRT81 ISL1 TMEM106B SLC39A9 TIMP2 TFPI2 AOAH PPP2R2B FKBP3 DLG2 PHOX2A PLXND1 PDIA3 SOX13 LGI3 CYTL1 RGS8 ZBTB24 ASIC2 FOXN1
SLC5A12 LGALSL GABRG2 UBXN1 CFAP73 LGALS16 SOCS7 OR12D3 PANX2 SIX5 ZFP92 DKK3 ANKRD1 MMRN2 ZFP37 INO80E CELF6 TBX3 INPP5A GPANK1 CNFN TPRN SFT2D3 KCNK4 DDX4
ZDHHC24 COL5A2 PPFIBP1 IQSEC2 HOOK3 DCAF4L1 CCDC186 CDK5RAP2 CD200R1L MYEOV KRT33B TCIRG1 MEIS2 SHANK1 CYP21A2 SLPI TSKS TMCO5A C1orf53 HLA-DQA1 KRTAP1-4 TRAM2 LYPD6B C2CD4A PIERCE1
OSCP1 CABP7 VAV2 TUT4 SMCHD1 KHDC4 LCTL TAB2 ZNF469 OGG1 CTNNA3 GABBR1 FAM3C LRRN4CL ISM1 FGF17 HSF2BP SH3GLB2 SLC6A9 C19orf81 GUCA1B PKLR AHR CFAP251 JPH2
CAPN11 JPT2 CRAT SRM PGBDF ABL2 CCSER2 FAM171A2 TCF12 ASXL1 EMC10 NPAS1 GLIS2 SIRT6 CDCA7L KDELR1 CAVIN3 MYCN ZFP90 IFNAR1 GKAP1 JOSD2 TBC1D5 BMI1 H1-5
MAMSTR SYT12 PRDM13 GNG8 ARPC5 NOL3 NTMT2 EGR4 ERAP2 BCAN ZNF148 GNG3 ARRDC2 FAM114A2 RBM15B DAZL DSC2 ALDH3A2 TM2D3 DEFB118 PGAP2 SSTR4 RADX PDGFRB WDR44
UBE2L6 MPDU1 OR6C1 KIF20B SYNGR3 ARFIP2 ZNF229 MICU2 GATAD2B SPATA20 XYLB ADAMTS12 APOE SPATS2L RUNDC3A FREY1 GGN CCDC40 FSTL3 YPEL4 LRRC41 FAM81A LRRC3C TNNT1 TM9SF2
LMAN1L PRR3 MGA AIP C10orf53 ZNF232 ROBO2 DDO ZNF75A LRIG2 SLC4A10 TMEM234 ZNF816 RAB2A EIPR1 DYRK3 TM2D2 RAB14 SIDT1 NKX1-2 GOT1L1 RTL8B ATP6V0A2 ANGPTL2 MBD3
SLC41A1 ELF2 TBC1D17 RUNX1T1 SLC30A6 EDEM3 DBX2 SACK1G RAB3A RAB8A SLC25A18 MORN5 RMDN2 INSC NTF3 TMED9 HOXA13 SSH1 LIN28A ZNRF2 FBXO17 SCPEP1 CLEC16A DNASE1 C22orf42
CASP6 HOXB6 ZNF707 MYO1D PNMA1 TLR1 SNRPN ADGRE5 OR1M1 RDM1 NCF1 SMIM7 CADPS MTDH MLLT6 HAO2 KAT6A H4C5 C1QL2 OBI1 NKX6-2 AUP1 CFHR1 TCIM ARF3
KRTAP21-2 PRKAR2A PDE8B MAP7D1 ZNF282 ZDHHC12 MROH7 ZMIZ1 FRS2 QDPR CHST1 CTRC MAPK3 DNAJC6 KLHDC9 FREM3 SAMHD1 APPL1 BZW2 PCDHGA3 IQCF5 CACNA1G DENND4B EXT2 CYP2R1
REEP1 GANAB ASPRV1 TREX2 PRSS12 RER1 UTRN IMPA1 NFKBIA ARL5B LMNB1 MTFP1 FGFR1 ABCC10 SERPING1 SEMG2 RNLS TBC1D2B RNF169 EHD4 CFAP97D1 MAP3K1 CRBN RNASEH1 SLC25A43
TBC1D8B LIN28B FAM47A COQ6 IHH ATP13A1 SNAP29 STK32B EEF1AKMT3 SAMD4A MAGEB3 GNAO1 FLAD1 DACH2 RGS21 ADAD2 OR51B6 ITGAL IMMP1L PRKG1 HDAC1 TMEM215 VCPIP1 RDX SLC13A4
MAGI2 ANK3 SPNS2 CSKMT KCNJ4 GABRG3 TMED8 FGR CELA3A TACC2 TOMM6 GJB6 APOBEC3D NAT2 MAGEB2 SIVA1 APOB HMGN4 ZMYND11 WNT10B SEMA6D SNAP91 FANCF PITPNB RPS6KL1
CYREN TMED7 FBXW4 THOP1 ABCB6 C10orf67 BIRC2 KRTAP27-1 ZCCHC13 GATA3 ABHD17C RHBDF1 ODAD2 EYA2 SEMA4C HYI SYBU TRPV1 NUDT17 TRIP12 AKTIP SLC6A16 LGALS4 UCN OTC
CZIB SIGLEC7 TMEM25 EXT1 NOX1 GLI1 IGFBP1 CELA1 GPR27 CITED2 ABCG1 HAL TMCC2 PRTG SERP1 SYNJ2BP NKX2-3 ADORA1 CDC42EP1 SLC6A14 MYBPC1 OR11L1 LRRC42 ZNF547 ZSCAN21
MT1HL1 GPR37L1 FBXL3 TAX1BP3 ITIH1 BCL9 PTPN21 TRIM40 CEP104 GGNBP2 OR51M1 ZFPM1 TAS2R3 TWF2 RGS9BP RCN1 ARID5A SOCS3 FUT6 SDC3 RNF185 AASDH PGAP3 CPXM1 XYLT2
MR1 ZNF532 WNK3 STX12 C19orf73 WASF1 CCDC9 EPB41L5 SHB ART1 GSDMD SLC25A35 LYPD3 GLRX2 H1-6 ZFAT PTGES3 RGS4 TFF2 ZNF749 SPOCK2 FOXK1 SLC41A2 SNX1 RNF207
ZNF791 LTB4R ATP5MK CDC20B TADA2B BEST2 TNC FBXW8 C17orf75 TENT5C RAP1GAP2 TTLL9 DNAJC25 SAYSD1 ZNF701 DOT1L LUM MYL7 UNC5B GSTM3 NODAL CAPN2 MSH3 DNAAF5 VMO1
HOXA3 MAPK6 PPIL3 WNT6 RBM12 RTN4RL2 B3GALT2 KDM5C TYSND1 HECTD2 NIPA2 ALG6 ATP2B4 SDC2 LIN9 ANKLE1 OR1I1 NUDT3 RASGRF2 PARP16 GM2A TKTL1 CEND1 PHLDA3 BCL2L10
PSME3 HOXB2 PCDHGB7 NTN4 CEL ZBTB32 FAM153A KL CCDC198 ASF1B HYCC1 MFSD6L ZNF665 HSD17B3 H4C7 GRAMD1A MADCAM1 LPP RUNDC1 TAS2R19 C19orf38 DOK4 PWWP3A SLC10A2 GPR78
RNF25 SGSM3 SIN3B INTU TESMIN PHGR1 IFT81 PCDHGB6 AFMID IL1RAP NUDT14 ADNP ACHE SLC22A3 TOMM70 PLXNB2 NLGN2 TGFBRAP1 MUC15 HSBP1L1 BFAR KLC3 ALG8 HNRNPA3 ABHD4
RAB11B KHDC1L BFSP1 KCTD12 DSG4 AP1G2 MT3 B3GAT3 OR5B3 RILPL1 FAM177B REXO5 ADNP2 LMTK1 MAPK15 HEXD INAFM1 WDR76 ZNF708 ABCC2 BLOC1S3 CLCNKA TRIM49D1 DERL1 H1-2
EPX FDFT1 MBTD1 HCRTR2 ARHGAP11A DCLRE1C PABPC4 SCGB1D4 CNPY2 MSL1 REM2 CBX5 ADAM7 CLPS DHDH MXRA5 CYTH4 NDFIP2 RUBCN HDAC5 SBNO2 DIPK2A KPNA2 CMTM8 DISP1
SEC61A2 CEP19 LGMN TDRD10 B3GNT1 NSDHL H2BC18 EHMT2 DSP TMT1B FIGN SPACA1 ALG9 SPTBN5 IGFBP2 TMEM196 KDM1B SMIM3 IL18BP PTH2 FAM89A MRC1 SPAG4 PPM1E CHCHD7
TMEM127 PROCR TREM2 H2AC21 GSTA2 CENPX FAM168B ATL3 C6orf163 STX16 ZNF662 SYCE1L COG2 CEP70 FADD ATPAF1 ZNF714 ROPN1L VCL RBP3 BRMS1 OR6C76 C1orf198 TBC1D26 ELFN1
CEP350 AZIN1 RNF157 LILRA4 KLHL18 FANCM LY6G6C ADM5 STK16 FAM241A EFCAB14 PAPPA NAA80 AZIN2 RALGDS FRK HCN4 BRPF3 KAT6B PLK2 CTNNA2 E2F7 SELENOO RSPH9 TRIT1
GPAT3 ARHGEF11 GALT CACNA1H TRIM16 COL5A1 HNRNPA0 KLHL40 COX8A TMEM101 CD14 NKX3-1 ULBP3 STAG2 WDR83OS EDEM1 HOPX BATF2 PUS3 SUPT20H F7 RASA4 HIP1 GIMAP2 FABP7
CCDC122 SELENOW C5orf52 FAM229A KHDRBS1 TM2D1
